endothelial cell morphogenesis
Homo sapiens, miEAA, miRPathDB GO Biological process mature

microRNAs (6):
- hsa-miR-144-3p
- hsa-miR-139-5p
- hsa-miR-130b-3p
- hsa-miR-130a-3p
- hsa-miR-545-5p
- hsa-miR-34c-5p
